# peptide transport

Organism: Homo sapiens
Source: Gene Ontology annotations
Aspect: biological process
Evidence codes: IDA direct assay; IEA electronic annotation; IMP mutant phenotype; ISS sequence or structural similarity

The directed movement of peptides, compounds of two or more amino acids where the alpha carboxyl group of one is bound to the alpha amino group of another, into, out of or within a cell, or between cells, by means of some agent such as a transporter or pore.

Genes annotated directly (4):
- TAP1 (transporter 1, ATP binding cassette subfamily B member): involved in, IMP PMID:11133832; IMP PMID:17418234; IDA PMID:19297616; IEA
- ABCB9 (ATP binding cassette subfamily B member 9): involved in, IDA PMID:15863492; IDA PMID:17977821; IDA PMID:18434309; IDA PMID:22641697; 3 more
- TAP2 (transporter 2, ATP binding cassette subfamily B member): involved in, IDA PMID:19297616; IEA
- DISP1 (dispatched RND transporter family member 1): involved in, ISS

Complexes and other annotated entities (1):
- TAP antigen peptide transporter complex: involved in, IDA PMID:19297616

Further genes annotated to more specific terms (63):
- CPLX3 (complexin 3)
- ABCC4 (ATP binding cassette subfamily C member 4 (PEL blood group))
- ABCC1 (ATP binding cassette subfamily C member 1 (ABCC1 blood group))
- CYB5R4 (cytochrome b5 reductase 4)
- RIMS2 (regulating synaptic membrane exocytosis 2)
- MFSD1 (major facilitator superfamily domain containing 1)
- SLC25A40 (solute carrier family 25 member 40)
- HNF1B (HNF1 homeobox B)
- VIP (vasoactive intestinal peptide)
- MAFA (MAF bZIP transcription factor A)
- PARK7 (Parkinsonism associated deglycase)
- PTPRN (protein tyrosine phosphatase receptor type N)
- PTPRN2 (protein tyrosine phosphatase receptor type N2)
- PRKACA (protein kinase cAMP-activated catalytic subunit alpha)
- SELENOT (selenoprotein T)
- TOR2A (torsin family 2 member A)
- GHSR (growth hormone secretagogue receptor)
- RAB11FIP2 (RAB11 family interacting protein 2)
- FAM3B (FAM3 metabolism regulating signaling molecule B)
- CAMK2G (calcium/calmodulin dependent protein kinase II gamma)
- SLC13A3 (solute carrier family 13 member 3)
- NPFF (neuropeptide FF-amide peptide precursor)
- TACR2 (tachykinin receptor 2)
- NHERF1 (NHERF family PDZ scaffold protein 1)
- EXOC3L1 (exocyst complex component 3 like 1)
- NEUROD1 (neuronal differentiation 1)
- SNAPIN (SNAP associated protein)
- ADCYAP1 (adenylate cyclase activating polypeptide 1)
- MGST1 (microsomal glutathione S-transferase 1)
- RAB11FIP5 (RAB11 family interacting protein 5)
- ECRG4 (ECRG4 augurin precursor)
- CD209 (CD209 molecule)
- CLTRN (collectrin, amino acid transport regulator)
- RAB3A (RAB3A, member RAS oncogene family)
- CTNS (cystinosin, lysosomal cystine transporter)
- SLC15A1 (solute carrier family 15 member 1)
- CARTPT (CART prepropeptide)
- ABCC5 (ATP binding cassette subfamily C member 5)
- FSHR (follicle stimulating hormone receptor)
- FSHB (follicle stimulating hormone subunit beta)
- GHRH (growth hormone releasing hormone)
- EDN3 (endothelin 3)
- STX1A (syntaxin 1A)
- GHRL (ghrelin and obestatin prepropeptide)
- CDK16 (cyclin dependent kinase 16)
- SLC15A2 (solute carrier family 15 member 2)
- CGA (glycoprotein hormones, alpha polypeptide)
- FFAR4 (free fatty acid receptor 4)
- GJA1 (gap junction protein alpha 1)
- CLEC4M (C-type lectin domain family 4 member M)
- IL6 (interleukin 6)
- SLC15A4 (solute carrier family 15 member 4)
- RAB1A (RAB1A, member RAS oncogene family)
- SLC30A8 (solute carrier family 30 member 8)
- GAL (galanin and GMAP prepropeptide)
- PDX1 (pancreatic and duodenal homeobox 1)
- RAB11B (RAB11B, member RAS oncogene family)
- HNF1A (HNF1 homeobox A)
- SLC15A3 (solute carrier family 15 member 3)
- SNX19 (sorting nexin 19)
- SLC25A39 (solute carrier family 25 member 39)
- EDN1 (endothelin 1)
- CPLX1 (complexin 1)

Identifier: GO:0015833
Parent terms: is a transport
Child terms with annotated genes: peptide secretion (46); oligopeptide transport (16); peptide antigen transport (3); dipeptide transmembrane transport from lysosomal lumen to cytosol (1)
